# transmembrane receptor protein kinase activity (GO:0019199)

Organism: Danio rerio
Source: FishEnrichr library GO Molecular Function 2018
Set type: genes annotated to a Gene Ontology molecular function

Genes (70):
alk, csf1ra, csf1rb, ddr1, ddr2a, ddr2b, ddr2l, egfra, ek1, epha2a, epha2b, epha3, epha4a, epha4b, epha4l, epha6, epha7, epha8, ephb1, ephb2a, ephb2b, ephb3, ephb3a, ephb4a, ephb4b,
ephb6, erbb2, erbb3a, erbb3b, erbb4a, erbb4b, fgfr1a, fgfr1b, fgfr2, fgfr3, fgfr4, flt1, flt3, flt4, igf1ra, igf1rb, insra, insrb, kdr, kdrl, kita, kitb, lmtk2, LOC100329589, ltk,
mertka, met, mst1ra, mst1rb, musk, ntrk1, ntrk2a, ntrk2b, ntrk3a, ntrk3b, pdgfra, ret, ror1, ror2, ros1, ryk, si:ch73-40a2, tek, tie1, tyro3
